Tuftsin receptor (TR)
Therapeutic Target Database, clinical trial target



Drugs by highest clinical status
Phase 2: 99mTc-RP-128 (modulator)
